Disease: pigment dispersion syndrome
Species: Caenorhabditis elegans
Database: Alliance of Genome Resources disease annotations
Description: An eye disease characterized by slit-like depigmented areas of the iris with up to 50% of patients going on to develop glaucoma.
Identifier: DOID:0060680
Synonyms: glaucoma-related pigment dispersion syndrome; GPDS1; PDS; pigment-dispersion type glaucoma
Parent terms: is a open-angle glaucoma; is a syndrome
Evidence codes: IEA electronic annotation

Associated genes (1):
- cle-1 (Collagen alpha-1(XVIII) chain;Endostatin domain-containing protein;Fibronectin type-III domain-containing protein): implicated via orthology, IEA based on Col18a1 (Mmu)
